Organism: Rattus norvegicus
Source: Alliance of Genome Resources disease annotations
Evidence codes: IEA electronic annotation

Associated genes (1):
- Odad2 (outer dynein arm docking complex subunit 2): implicated via orthology, IEA based on ODAD2 (Hsa), Odad2 (Mmu)

Disease: primary ciliary dyskinesia 23
A primary ciliary dyskinesia that is characterized by autosomal recessive inheritance with outer dynein arm defect, respiratory distress and recurrent upper and lower airway infections, and variable occurence of situs inversus and has material basis in homozygous or compound heterozygous mutation in the ARMC4 gene on chromosome 10p.
Identifier: DOID:0110609
Synonyms: CILD23; CILIARY DYSKINESIA, PRIMARY, 23, WITH OR WITHOUT SITUS INVERSUS
Parent terms: is a primary ciliary dyskinesia
